Louping ill virus (strain SB 526): curated Gene Ontology annotations
Source: UniProt-GOA
Evidence codes: ISS sequence or structural similarity

host cell endoplasmic reticulum membrane (cellular component, GO:0044167)
- Q02012 (Genome polyprotein): located in, ISS
